3'-UTR-mediated mRNA stabilization
Homo sapiens, Gene Ontology annotations

An mRNA stabilization process in which one or more RNA-binding proteins associate with the 3'-untranslated region (UTR) of an mRNA.

Identifier: GO:0070935
Synonyms: 3'-untranslated region-mediated mRNA stabilization
Parent terms: is a mRNA stabilization
Aspect: biological process
Evidence codes: IBA biological aspect of ancestor; IC inferred by curator; IDA direct assay; IEA electronic annotation; IMP mutant phenotype; ISS sequence or structural similarity; TAS traceable author statement

Genes annotated directly (17):
- ADARB2 (adenosine deaminase RNA specific B2 (inactive)): involved in, IDA PMID:31552420
- ANGEL2 (angel homolog 2): involved in, IMP PMID:22547059
- ELAVL1 (ELAV like RNA binding protein 1): involved in, IDA PMID:14517288; IMP PMID:19029303; IDA PMID:26489465; IDA PMID:29180010; 2 more
- ELAVL4 (ELAV like RNA binding protein 4): involved in, IDA PMID:12034726; IBA
- HNRNPA0 (heterogeneous nuclear ribonucleoprotein A0): involved in, TAS PMID:20932473; ISS; IBA; IEA
- HNRNPC (heterogeneous nuclear ribonucleoprotein C): involved in, IMP (has input PLAUR) PMID:16010978
- L1TD1 (LINE1 type transposase domain containing 1): involved in, ISS
- MAPK14 (mitogen-activated protein kinase 14): involved in, TAS PMID:20932473
- MAPKAPK2 (MAPK activated protein kinase 2): involved in, IDA PMID:14517288; IDA PMID:15014438; IDA PMID:20932473
- MYD88 (MYD88 innate immune signal transduction adaptor): involved in, IDA PMID:15294994
- NICOL1 (NELL2 interacting cell ontogeny regulator 1): involved in, ISS
- RBM38 (RNA binding motif protein 38): involved in, IDA PMID:17050675
- RBM47 (RNA binding motif protein 47): involved in, IDA PMID:34160127; IEA
- TARDBP (TAR DNA binding protein): involved in, IDA PMID:17481916
- TIRAP (TIR domain containing adaptor protein): involved in, IDA PMID:15294994
- YBX3 (Y-box binding protein 3): involved in, IC PMID:22711822
- ZFP36 (ZFP36 zinc finger CCCH-type): involved in, IDA PMID:15014438

Genes annotated directly: involved in, IBA (6):
- BOLL (boule RNA binding protein)
- DAZ1 (deleted in azoospermia 1)
- DAZ2 (deleted in azoospermia 2)
- DAZ3 (deleted in azoospermia 3)
- DAZ4 (deleted in azoospermia 4)
- DAZL (deleted in azoospermia like)
